GO term: phosphatidylinositol 3-kinase regulator activity
Species: Caenorhabditis elegans
Database: Gene Ontology annotations
Description: Modulates the activity of a phosphatidylinositol 3-kinase (PI3K). Regulatory subunits can link a PI3K catalytic subunit to upstream signaling events and help position the catalytic subunits close to their lipid substrates.
Identifier: GO:0035014
Synonyms: phosphoinositide 3-kinase regulator activity; PI3K regulator activity
Parent terms: is a kinase regulator activity
Child terms with annotated genes: phosphatidylinositol 3-kinase inhibitor activity (2)
Aspect: molecular function
Evidence codes: IBA biological aspect of ancestor

Genes annotated directly (1):
- epg-8 (MRG domain-containing protein): enables, IBA

Further genes annotated to more specific terms (2):
- sorf-2 (Suppressor of organelle fusion 2)
- sorf-1 (Suppressor of organelle fusion 1)
